quinone reductase (NADPH) activity
Bos taurus, Gene Ontology annotations

Catalysis of the reaction: 2 a quinone + NADPH + H+ = 2 a 1,4-benzosemiquinone + NADP+.

Identifier: GO:0003960
Synonyms: NADPH:quinone reductase activity
Parent terms: is a NADPH dehydrogenase activity; is a oxidoreductase activity, acting on NAD(P)H, quinone or similar compound as acceptor
Aspect: molecular function
Evidence codes: IBA biological aspect of ancestor; IDA direct assay; IEA electronic annotation

Genes annotated directly (4):
- CRYZ (crystallin zeta): enables, IDA PMID:9154917; IEA; IBA
- TP53I3 (tumor protein p53 inducible protein 3): enables, IEA
- VAT1 (vesicle amine transport 1): enables, IEA
- VAT1L (vesicle amine transport 1 like): enables, IEA
